Organism: Homo sapiens
Source: ChEA3 tissue library, liver
Content: genes co-expressed with the factor in samples of this tissue

Co-expressed genes (300):
SPRR1A C6orf15 TMPRSS13 MT4 SCGB1D1 IGFL1 MUCL3 CABP7 LRRC15 KRTAP9-8 SPNS2 KRTAP4-3 KLK12 CELA3A ATP2C2 ST14 ZP3 KRTAP9-3 PADI6 TNNT2 MUC20 ESYT3 PRSS22 KLK14 CTC-518B2.8
SPRR4 LARGE2 ITGA6 NGB ANXA11 LFNG MGAT5 ZBED10P SLC60A1 CTD-2105E13.6 SFN SLC12A7 KLK9 KLK5 UBE2H WNT9A CRHR1 RASAL1 PRSS29P LAMB3 SLC28A3 KRTAP9-9 SFTPA2 B3GNT3 ARHGEF4
TFAMP1 GRB7 RP11-1023L17.2 HES5 WFS1 PGLYRP3 JAG2 KRTAP9-4 ZP1 QSOX1 SECTM1 TMPRSS11E FGFBP1 MUC20P1 EEIG1 LTB ATP6V1C2 IL2RA RNF39 TPRN MAPK13 DUSP4 SCN5A KRTAP9-2 NRARP
MACC1 SOX2 MUC4 PRSS2 RP11-706C16.13 DRC10 CYSRT1 TGFB3 DMPK DMBX1 NECTIN1 HLA-B LRRC61 TRPV3 NHSL3 CHST3 CSF1 ADGRG1 ANKRD2 RP11-465B22.3 VDR LRWD1 SLURP1 SPTSSB S100A2
PLAU KRTAP1-5 TUBB8P11 RNF225 CRCT1 TCF3 AC069513.1 TTC29 BCL2L1 LHFPL7 AC006262.11 B4GALT1 BMP8A ADAM15 DEFB103A RPTN IFNL3 ZBBX SAPCD2 CD2AP BMP8B BCL9L HLA-A TTC9 ARB2BP
PCDH1 DEFB103B AGRN LCE6A ATP13A2 OR10H1 RP11-1223D19.6 KLK10 CIMIP1 KCNA10 FSTL3 SGPL1 KRTAP9-7 FTH1 TNFRSF18 USP54 RAB19 KRTAP1-3 SPRR1B IL23A BMP3 TTLL10 PLEKHM1 AC103563.7 SLC30A2
ADAM21P1 JUP PLA2G4F ADCK2 WNT7B DUSP7 IFNL2 DOK7 RP11-157L3.10 MARK2 SPRR2A CCND1 ELFN2 AP000322.53 CH507-396I9.3 WNT10A PTPN20CP RAB11FIP1 SLC67A2 KIAA1191 MAL STOML3 LCE3D KPRP SIM2
PRSS1 MICALL2 CYLC1 UPK3B CROCCP5 RP11-179G8.1 GHITM SLC45A4 PEDS1 REPIN1 STX19 CLDN4 WDR38 CCSER2 ASPRV1 TSPAN14 ADA AVPR1B EPHX3 GULP1 LRRN1 BICDL2 CELP PALD1 ANKRD65
SLC9A2 RASSF9 RNF223 RP11-796L2.1 BOLA2P3 BARX2 PACSIN1 FAM89B OR4C6 ZPLD1 CEP170B CDC42BPG ITGB8 PLXNA1 FAM167A PLEKHG3 KRT8 HLA-C FGD6 SDC1 AC074338.5 IL22RA2 GDE1 TINAGL1 DDR1
TMEM86A CUZD1 MECOM IL12A CPA4 POM121L7P COX6B2 TRAV18 GPR87 CTRB1 ID3 CAPN5 SERINC2 RP11-1223D19.5 KCNS1 MMP15 RP11-368M16.9 MUC1 EFNA3 TMC6 GCNT1P4 MELTF ADAM11 EVPL C7orf57
CLSTN1 BUB1B-PAK6 VOPP1 CT476828.11 CT476828.22 BAIAP2L1 ATP2A3 ITGA3 PLEKHA7 INF2 TGFBRAP1 ADAM8 HTR3C LLGL2 NPTXR PRSS23 UNC5B SEMA3A FAM166AP3 PFKFB2 GRIN1 C1orf185 PTHLH PIP4K2C TUFT1
SYNGR2 KHSRPP1 CRACDL GLIS2 ACTL10 PADI1 LCE1A DUX4L52 AHCYL1 DNAJC5 MROH6 RHBDF1 RP11-726G23.11 TSPAN15 MKRN1 KRT18 BCL2L11 PCDHB9 ITPR3 VGLL1 DGKD TMPRSS4 SEC24C WNT7A RP11-757F18.3

Transcription factor: PAX7 (paired box 7)
